Organism: Canis lupus familiaris
Source: Gene Ontology annotations
Aspect: biological process
Evidence codes: IBA biological aspect of ancestor; IEA electronic annotation

Genes annotated directly (5):
- EFHC2 (EF-hand domain containing 2): involved in, IBA
- RAP2A (RAP2A, member of RAS oncogene family): involved in, IEA
- KCTD12 (potassium channel tetramerization domain containing 12): involved in, IBA
- ADGRB3 (adhesion G protein-coupled receptor B3): involved in, IEA
- SARM1 (sterile alpha and TIR motif containing 1): involved in, IEA

Genes annotated directly: involved in, IBA; IEA (6):
HECW1 HECW2 KNDC1 LZTS1 NEDD4 NEDD4L

Further genes annotated to more specific terms (12):
OBSL1, CUX2, CUL7, ANKRD27, SS18L1, DPYSL5, CAPRIN1, CAPRIN2, FBXW8, DBNL, CDKL3, RAPGEF2

GO term: regulation of dendrite morphogenesis
Any process that modulates the frequency, rate or extent of dendrite morphogenesis.
Identifier: GO:0048814
Parent terms: is a regulation of anatomical structure morphogenesis; is a regulation of dendrite development
Regulates: regulates dendrite morphogenesis
Child terms with annotated genes: negative regulation of dendrite morphogenesis (2); positive regulation of dendrite morphogenesis (10)
